Organism: Caenorhabditis elegans
Source: Gene Ontology annotations
Aspect: biological process
Evidence codes: IEA electronic annotation; IMP mutant phenotype

Genes annotated directly (3):
- daf-22 (Non-specific lipid-transfer protein-like 2): involved in, IMP (occurs in intestine) PMID:19496754
- dhs-28 (Ketoreductase domain-containing protein): involved in, IMP (occurs in intestine) PMID:19496754
- pmp-4 (ABC transporter domain-containing protein): involved in, IEA

Further genes annotated to more specific terms (16):
elo-9 pmp-5 pmp-1 elo-5 elo-7 elo-2 elo-8 elo-4 pmp-3 elo-3 hpo-8 R10E4.9 elo-6 art-1 pmp-2 elo-1

GO term: very long-chain fatty acid metabolic process
The chemical reactions and pathways involving a very long-chain fatty acid. A very long-chain fatty acid has an aliphatic tail containing more than 22 carbons.
Identifier: GO:0000038
Synonyms: very long chain fatty acid metabolic process; very-long-chain fatty acid metabolic process; very-long-chain fatty acid metabolism
Parent terms: is a fatty acid metabolic process
Child terms with annotated genes: very long-chain fatty acid catabolic process (5); very long-chain fatty acid biosynthetic process (12)
